Gene set: GOBP_PHAGOCYTOSIS
Species: Mus musculus
Database: MSigDB 2026.2.Mm, GO biological process
Description: phagocytosis
Exact source: GO:0006909

Members (246):
4933434E20Rik, Abca1, Abca7, Abl1, Abl2, Abr, Adgrb1, Adipoq, Ager, Ahsg, Aif1, Alox15, Ano6, Anxa1, Anxa11, Anxa3, Apoa1, Apoa2, Appl1, Appl2, Arap1, Arhgap12, Arhgap25, Arl8b, Atg3,
Atg5, Atg7, Axl, Bcr, Becn1, Bin2, Bltp1, Btk, C1ra, C1rb, C1s1, C1s2, C2, C3, C4bp, Calr, Camk1d, Ccl2, Ccr2, Ccr7, Cd209b, Cd300a, Cd300lf, Cd302, Cd36,
Cd47, Cd5l, Cdc42, Ceacam10, Ceacam11, Ceacam12, Ceacam13, Ceacam14, Cebpe, Cfh, Cfp, Clcn2, Clcn3, Clec7a, Cln3, Cnn2, Colec10, Colec11, Colec12, Coro1a, Coro1c, Cryba1, Csk, Cyba, Dnase2a,
Dnm2, Dock2, Dysf, Eif2ak1, Elane, Elmo1, F2rl1, Fcer1g, Fcer2a, Fcgr1, Fcgr2b, Fcgr3, Fcnb, Fgr, Foxo3, Fpr2, Gas6, Gata2, Gnas, Gpr18, Gsn, Gulp1, Gzmk, Havcr1, Hck,
Hmgb1, Hspa8, Icam4, Icam5, Ifng, Ighg1, Ighg2b, Ighg2c, Ighg3, Il15, Il15ra, Il2rb, Il2rg, Irf8, Itga2, Itgam, Itgav, Itgax, Itgb1, Itgb2, Itgb2l, Itgb3, Jmjd6, Knl1, Lbp,
Ldlr, Lep, Lepr, Letmd1, Lman2, Lrp1, Lyar, Marco, Masp1, Masp2, Mbl1, Mbl2, Megf10, Mertk, Mesd, Mex3b, Mfge8, Msr1, Mst1r, Myd88, Myh9, Myo18a, Myo1g, Myo7a, Ncf2,
Ncf4, Nckap1l, Nfix, Nod2, Nos2, Nr1h3, Ostn, P2rx7, P2ry6, Pear1, Pecam1, Pikfyve, Pip4p2, Pla2g5, Plcg2, Pld4, Plscr1, Pot1b, Pparg, Prcd, Prkaca, Prkcg, Pros1, Prtn3, Pten,
Ptk2, Ptprc, Ptprj, Ptx3, Pycard, Rab11fip2, Rab14, Rab20, Rab27a, Rab31, Rab34, Rab39, Rab7, Rab7b, Rac1, Rack1, Rap1a, Rap1gap, Rapgef1, Rara, Scarb1, Sftpa1, Sftpd, Sh3bp1, Siglece,
Sirpa, Sirpb1a, Sirpb1b, Sirpb1c, Slc11a1, Slc48a1, Snx3, Sod1, Spg11, Sphk1, Spon2, Srpx, Stap1, Stat3, Syk, Syt11, Syt7, Tafa4, Tgfb1, Tgm2, Thbs1, Ticam2, Timd2, Timd4, Timd5,
Timd6, Tlr2, Tlr4, Tm9sf4, Tmem175, Trem2, Treml4, Trex1, Tub, Tulp1, Tusc2, Tyro3, Tyrobp, Unc13d, Vav1, Washc5, Xkr4, Xkr6, Xkr7, Xkr8, Zp3r
